Organism: Homo sapiens
Source: Harmonizome dataset DisGeNET Gene-Disease Associations
Set type: disease
Association: gene-disease associations curated from genetic association studies
Measurement: genetic association by data aggregation from genome-wide association and other genetic association studies

Genes (11):
- VARS2 (valyl-tRNA synthetase 2, mitochondrial)
- PTEN (phosphatase and tensin homolog)
- SOD2 (superoxide dismutase 2)
- OLA1 (Obg like ATPase 1)
- FOXF1 (forkhead box F1)
- SIRPA (signal regulatory protein alpha)
- STAT3 (signal transducer and activator of transcription 3)
- NOS3 (nitric oxide synthase 3)
- ABCA3 (ATP binding cassette subfamily A member 3)
- CPS1 (carbamoyl-phosphate synthase 1)
- ESRP1 (epithelial splicing regulatory protein 1)

Gene list: Persistent Fetal Circulation Syndrome
OMIM mapping confirmed by DO. [SN]. (Human Disease Ontology, DOID_13042)
Link: https://www.disgenet.org/browser/0/1/0/C0031190
